Set: BL5032 (CHD7)
Species: Homo sapiens
Database: Harmonizome dataset NURSA Protein Complexes
Set type: protein complex
Association: protein-protein complex associations by identification of protein in complex recovered using IP-MS
Measurement: protein complex by immuno-precipitation followed by mass spectrometry

Genes (105):
- ACP6 (acid phosphatase 6, lysophosphatidic)
- ACTB (actin beta)
- ACTC1 (actin alpha cardiac muscle 1)
- ACTL6A (actin like 6A)
- ANK2 (ankyrin 2)
- CHD7 (chromodomain helicase DNA binding protein 7)
- DDB1 (damage specific DNA binding protein 1)
- DDX17 (DEAD-box helicase 17)
- DDX21 (DExD-box helicase 21)
- DDX3X (DEAD-box helicase 3 X-linked)
- DDX3Y (DEAD-box helicase 3 Y-linked)
- DDX5 (DEAD-box helicase 5)
- DHPS (deoxyhypusine synthase)
- DHX9 (DExH-box helicase 9)
- DYNC1H1 (dynein cytoplasmic 1 heavy chain 1)
- EEF1A1 (eukaryotic translation elongation factor 1 alpha 1)
- EEF1G (eukaryotic translation elongation factor 1 gamma)
- EXOSC6 (exosome component 6)
- GATAD2A (GATA zinc finger domain containing 2A)
- GATAD2B (GATA zinc finger domain containing 2B)
- GTF3C1 (general transcription factor IIIC subunit 1)
- GTF3C3 (general transcription factor IIIC subunit 3)
- GTF3C5 (general transcription factor IIIC subunit 5)
- H1-1 (H1.1 linker histone, cluster member)
- H2BC10 (H2B clustered histone 10)
- HCFC1 (host cell factor C1)
- HEATR1 (HEAT repeat containing 1)
- HINT1 (histidine triad nucleotide binding protein 1)
- HNRNPM (heterogeneous nuclear ribonucleoprotein M)
- HNRNPR (heterogeneous nuclear ribonucleoprotein R)
- HNRNPU (heterogeneous nuclear ribonucleoprotein U)
- HSP90AA1 (heat shock protein 90 alpha family class A member 1)
- HSP90AB1 (heat shock protein 90 alpha family class B member 1)
- HSPA1B (heat shock protein family A (Hsp70) member 1B)
- HSPA1L (heat shock protein family A (Hsp70) member 1 like)
- HSPA5 (heat shock protein family A (Hsp70) member 5)
- HSPA6 (heat shock protein family A (Hsp70) member 6)
- HSPA8 (heat shock protein family A (Hsp70) member 8)
- HSPA9 (heat shock protein family A (Hsp70) member 9)
- HSPD1 (heat shock protein family D (Hsp60) member 1)
- ILF2 (interleukin enhancer binding factor 2)
- ILF3 (interleukin enhancer binding factor 3)
- KHDRBS1 (KH RNA binding domain containing, signal transduction associated 1)
- LMNA (lamin A/C)
- MAP3K20 (mitogen-activated protein kinase kinase kinase 20)
- MAP6 (microtubule associated protein 6)
- MATR3 (matrin 3)
- NDRG1 (N-myc downstream regulated 1)
- NUCLEOLIN (nucleolin multifunctional protein)
- NUMA1 (nuclear mitotic apparatus protein 1)
- PAICS (phosphoribosylaminoimidazole carboxylase and phosphoribosylaminoimidazolesuccinocarboxamide synthase)
- PARP1 (poly(ADP-ribose) polymerase 1)
- PCBP1 (poly(rC) binding protein 1)
- PCBP2 (poly(rC) binding protein 2)
- PDIA6 (protein disulfide isomerase family A member 6)
- PHGDH (phosphoglycerate dehydrogenase)
- POLR1C (RNA polymerase I and III subunit C)
- PRKDC (protein kinase, DNA-activated, catalytic subunit)
- PUF60 (poly(U) binding splicing factor 60)
- RBM25 (RNA binding motif protein 25)
- RFC2 (replication factor C subunit 2)
- RFC3 (replication factor C subunit 3)
- RPL10A (ribosomal protein L10a)
- RPL11 (ribosomal protein L11)
- RPL13 (ribosomal protein L13)
- RPL19 (ribosomal protein L19)
- RPL23A (ribosomal protein L23a)
- RPL24 (ribosomal protein L24)
- RPL27 (ribosomal protein L27)
- RPL3 (ribosomal protein L3)
- RPLP0 (ribosomal protein lateral stalk subunit P0)
- RPS13 (ribosomal protein S13)
- RPS18 (ribosomal protein S18)
- RPS2 (ribosomal protein S2)
- RPS20 (ribosomal protein S20)
- RPS23 (ribosomal protein S23)
- RPS25 (ribosomal protein S25)
- RPS3 (ribosomal protein S3)
- RPS3A (ribosomal protein S3A)
- RPS8 (ribosomal protein S8)
- RUVBL1 (RuvB like AAA ATPase 1)
- RUVBL2 (RuvB like AAA ATPase 2)
- SCAF4 (SR-related CTD associated factor 4)
- SF3B3 (splicing factor 3b subunit 3)
- SGTA (small glutamine rich tetratricopeptide repeat co-chaperone alpha)
- SLC4A1AP (solute carrier family 4 member 1 adaptor protein)
- SLTM (SAFB like transcription modulator)
- SMARCC2 (SWI/SNF related BAF chromatin remodeling complex subunit C2)
- SNRNP200 (small nuclear ribonucleoprotein U5 subunit 200)
- SNRPD3 (small nuclear ribonucleoprotein D3 polypeptide)
- TAF6 (TATA-box binding protein associated factor 6)
- TARDBP (TAR DNA binding protein)
- TBC1D20 (TBC1 domain family member 20)
- TCOF1 (treacle ribosome biogenesis factor 1)
- TFG (trafficking from ER to golgi regulator)
- TMPO (thymopoietin)
- TOP2A (DNA topoisomerase II alpha)
- TOP2B (DNA topoisomerase II beta)
- TUBA1B (tubulin alpha 1b)
- TUBA3E (tubulin alpha 3e)
- TUBA4A (tubulin alpha 4a)
- TUBB (tubulin beta class I)
- TUBB4B (tubulin beta 4B class IVb)
- VIM (vimentin)
- XRCC6 (X-ray repair cross complementing 6)
